Relations of Homo sapiens GRSF1 in curated interaction databases, through Pathway Commons

GRSF1 interacts with AARS2 (BioGRID) [PMID 29395067, 34079125]; ACAD9 (BioGRID) [PMID 29395067, 32877691]; ACAT1 (BioGRID) [PMID 29395067]; ACOT1 (BioGRID) [PMID 29395067, 32877691]; ACOT2 (BioGRID) [PMID 29395067, 32877691]; ACOT9 (BioGRID) [PMID 23473034]; ADARB1 (BioGRID) [PMID 33961781]; AFG3L2 (BioGRID) [PMID 29395067, 32877691]; AIFM1 (IntAct/BioGRID) [PMID 29568061]; AK4 (BioGRID) [PMID 29395067]; ALAS1 (BioGRID) [PMID 32877691]; ALG13 (BioGRID) [PMID 29395067, 32877691]; ALYREF (BioGRID) [PMID 32877691]; ANGEL2 (BioGRID) [PMID 29395067]; ANLN (BioGRID) [PMID 31586073]; AR (BioGRID) [PMID 32814769]; ARL14 (BioGRID) [PMID 35844135]; ATP5F1B (BioGRID) [PMID 23473034]; ATP5F1D (BioGRID) [PMID 32877691]; ATP5MF-PTCD1 (BioGRID) [PMID 29395067, 32877691]; ATP5PB (BioGRID) [PMID 32877691]; ATP5PO (BioGRID) [PMID 23473034]; ATPAF1 (BioGRID) [PMID 29395067, 32877691]; AUH (BioGRID) [PMID 32877691]; AUP1 (BioGRID) [PMID 32645484].
GRSF1 interacts with BCAR1 (IntAct) [PMID 28007913]; BCS1L (BioGRID) [PMID 29395067]; BDKRB2 (IntAct) [PMID 24211782]; BIRC3 (BioGRID) [PMID 30948266]; BRD7 (BioGRID) [PMID 30940648]; BRIX1 (BioGRID) [PMID 29395067, 32877691]; BTBD6 (BioGRID) [PMID 32645484]; C1QBP (BioGRID) [PMID 23473034, 32877691]; C7orf50 (BioGRID) [PMID 29395067, 32877691]; C8orf82 (BioGRID) [PMID 32877691]; CAND1 (IntAct/BioGRID) [PMID 21145461]; CAPRIN1 (BioGRID) [PMID 32877691]; CARS2 (BioGRID) [PMID 29395067, 32877691]; CASC3 (BioGRID) [PMID 32877691]; CCDC137 (BioGRID) [PMID 33961781]; CCDC90B (BioGRID) [PMID 32877691]; CCNF (BioGRID) [PMID 36114006]; CDC42 (BioGRID) [PMID 31871319]; CELF1 (BioGRID) [PMID 29395067]; CENPV (BioGRID) [PMID 32877691]; CEP135 (IntAct) [PMID 35709258]; CFTR (IntAct) [PMID 36012204]; CHCHD1 (BioGRID) [PMID 32877691]; CHCHD2 (BioGRID) [PMID 27499296]; CISD3 (BioGRID) [PMID 27499296].
GRSF1 interacts with CIT (BioGRID) [PMID 31586073]; CLPP (BioGRID) [PMID 29395067, 31056398, 32628020]; CLPX (BioGRID) [PMID 29395067]; CMAS (BioGRID) [PMID 32877691]; CNRIP1 (BioGRID) [PMID 32645484]; COL15A1 (BioGRID) [PMID 32877691]; COMMD1 (BioGRID) [PMID 32645484]; COX8A (BioGRID) [PMID 34079125]; CS (BioGRID) [PMID 29395067, 32877691, 34079125]; CUL1 (IntAct/BioGRID) [PMID 21145461]; CUL2 (IntAct/BioGRID) [PMID 21145461]; CUL3 (IntAct/BioGRID) [PMID 21145461]; CUL5 (IntAct/BioGRID) [PMID 21145461]; CYC1 (BioGRID) [PMID 32645484]; CYLD (BioGRID) [PMID 27591049, 31067453]; DACT1 (BioGRID) [PMID 32645484]; DAP3 (BioGRID) [PMID 23473034, 29395067, 32877691]; DAZL (BioGRID) [PMID 29395067]; DBT (BioGRID) [PMID 32877691]; DCAF4 (BioGRID) [PMID 37689310]; DDRGK1 (BioGRID) [PMID 32807901]; DDX18 (BioGRID) [PMID 32877691]; DDX21 (BioGRID) [PMID 32877691]; DDX24 (BioGRID) [PMID 32877691]; DDX27 (BioGRID) [PMID 32877691].
GRSF1 interacts with DDX28 (BioGRID) [PMID 32877691]; DDX50 (BioGRID) [PMID 32877691]; DDX55 (BioGRID) [PMID 32877691]; DDX56 (BioGRID) [PMID 32877691]; DHX30 (BioGRID) [PMID 23473034, 29395067, 32877691]; DHX57 (BioGRID) [PMID 32877691]; DHX9 (BioGRID) [PMID 32877691]; DKC1 (BioGRID) [PMID 32877691]; DLST (BioGRID) [PMID 29395067, 32877691]; DNAJA3 (BioGRID) [PMID 29395067, 33957083]; DNAJC15 (BioGRID) [PMID 33957083]; DNAJC28 (BioGRID) [PMID 33957083]; DNAJC9 (BioGRID) [PMID 32877691]; EARS2 (BioGRID) [PMID 29395067]; EBNA1BP2 (BioGRID) [PMID 32877691]; ECHS1 (BioGRID) [PMID 29395067, 32877691]; EFTUD2 (BioGRID) [PMID 28515276]; EIF1B (BioGRID) [PMID 32645484]; EIF2AK2 (BioGRID) [PMID 29395067, 32877691]; ELAC2 (BioGRID) [PMID 29395067, 32877691]; ELAVL1 (BioGRID) [PMID 32877691]; ELAVL2 (BioGRID) [PMID 32877691]; EP300 (BioGRID) [PMID 33742100]; ERAL1 (BioGRID) [PMID 29395067, 32877691]; ERO1A (BioGRID) [PMID 32645484].
GRSF1 interacts with ESR1 (IntAct/BioGRID) [PMID 31527615]; ESR2 (BioGRID) [PMID 29509190]; ETFA (BioGRID) [PMID 29395067, 32877691]; ETFB (BioGRID) [PMID 29395067, 32877691]; EXD2 (BioGRID) [PMID 32877691]; FADS2 (BioGRID) [PMID 32645484]; FAM120A (BioGRID) [PMID 29395067, 32877691]; FAM120C (BioGRID) [PMID 29395067]; FASTKD2 (BioGRID) [PMID 29395067, 32877691, 35831314]; FASTKD3 (BioGRID) [PMID 32877691]; FASTKD5 (BioGRID) [PMID 29395067, 32877691]; FMR1 (BioGRID) [PMID 32877691]; FNTA (BioGRID) [PMID 32645484]; FOXA1 (BioGRID) [PMID 30572598]; FTSJ1 (IntAct) [PMID 17353931]; FTSJ3 (BioGRID) [PMID 32877691]; FUBP3 (BioGRID) [PMID 32877691]; FXR2 (BioGRID) [PMID 29395067, 32877691]; FYN (BioGRID) [PMID 32645484]; FZR1 (BioGRID) [PMID 33306668]; G3BP2 (BioGRID) [PMID 32877691]; GABARAP (IntAct) [PMID 20562859]; GATB (BioGRID) [PMID 32877691]; GATD3 (BioGRID) [PMID 32877691]; GFM1 (BioGRID) [PMID 32877691].
GRSF1 interacts with GFM2 (BioGRID) [PMID 32877691]; GLS (BioGRID) [PMID 29395067, 32877691]; GLUD1 (BioGRID) [PMID 29395067]; GNL3 (BioGRID) [PMID 32877691]; GPATCH4 (BioGRID) [PMID 32877691]; GRPEL1 (BioGRID) [PMID 31536960]; GSE1 (BioGRID) [PMID 32645484]; GTF2E2 (BioGRID) [PMID 32645484]; GTPBP10 (BioGRID) [PMID 29395067, 32877691]; GUF1 (BioGRID) [PMID 32877691]; H1-0 (BioGRID) [PMID 29395067]; H1-10 (BioGRID) [PMID 29395067, 32877691]; H1-3 (BioGRID) [PMID 32877691]; H1-4 (BioGRID) [PMID 29395067]; H2AC1 (BioGRID) [PMID 32877691]; H2BC3 (BioGRID) [PMID 32877691]; H2BC5 (BioGRID) [PMID 32877691]; HADHA (BioGRID) [PMID 23473034, 29395067]; HARS2 (BioGRID) [PMID 23473034, 29395067, 32877691]; HCFC2 (BioGRID) [PMID 32645484]; HDAC6 (BioGRID) [PMID 35676659]; HDLBP (BioGRID) [PMID 36244648]; HEATR1 (BioGRID) [PMID 32877691]; HINT2 (BioGRID) [PMID 29395067, 32877691]; HIVEP3 (BioGRID) [PMID 32645484].
GRSF1 interacts with HMGA1 (BioGRID) [PMID 32877691]; HNRNPA1 (BioGRID) [PMID 32877691]; HNRNPA2B1 (BioGRID) [PMID 29395067, 32877691]; HNRNPA3 (BioGRID) [PMID 29395067, 32877691]; HNRNPAB (BioGRID) [PMID 29395067, 32877691]; HNRNPD (BioGRID) [PMID 32877691]; HNRNPDL (BioGRID) [PMID 32877691]; HNRNPH3 (BioGRID) [PMID 32877691]; HNRNPL (BioGRID) [PMID 29395067]; HNRNPR (BioGRID) [PMID 29395067, 32877691]; HNRNPUL1 (BioGRID) [PMID 29395067, 32877691]; HSCB (BioGRID) [PMID 33957083]; HSD17B10 (BioGRID) [PMID 23473034, 29395067, 32877691]; HSPA9 (BioGRID) [PMID 23473034]; HSPD1 (IntAct/BioGRID) [PMID 29395067, 29568061]; IARS2 (BioGRID) [PMID 26344197, 29395067, 32877691]; IBA57 (BioGRID) [PMID 32877691]; IFI16 (BioGRID) [PMID 31665637]; IGF2BP1 (BioGRID) [PMID 29395067, 32877691]; IGF2BP2 (BioGRID) [PMID 29395067, 32877691]; IGF2BP3 (BioGRID) [PMID 29395067, 32877691]; IGHMBP2 (IntAct/BioGRID) [PMID 28514442, 33961781]; ILF2 (BioGRID) [PMID 32877691]; ILF3 (BioGRID) [PMID 29395067, 32877691]; IMMP2L (IntAct/BioGRID) [PMID 31617661].
GRSF1 interacts with IRF6 (BioGRID) [PMID 35831314]; ISG20L2 (BioGRID) [PMID 32877691]; ISYNA1 (BioGRID) [PMID 32645484]; KGD4 (BioGRID) [PMID 29395067, 32877691]; KIF14 (BioGRID) [PMID 31586073]; LARP7 (BioGRID) [PMID 29845934]; LARS2 (BioGRID) [PMID 32877691]; LATS2 (IntAct/BioGRID) [PMID 32707033]; LETM1 (BioGRID) [PMID 29395067, 32877691]; LIN28A (IntAct) [PMID 34816099]; LIN28B (BioGRID) [PMID 32877691]; LLPH (BioGRID) [PMID 32877691]; LONP1 (BioGRID) [PMID 32877691]; LRPPRC (BioGRID) [PMID 29395067, 32877691]; LTK (IntAct/BioGRID) [PMID 35384245]; LUC7L (BioGRID) [PMID 32877691]; LYPLAL1 (BioGRID) [PMID 29395067]; MACROH2A1 (BioGRID) [PMID 32877691]; MALSU1 (BioGRID) [PMID 32877691]; MAP4K2 (BioGRID) [PMID 32640226]; MAP6 (BioGRID) [PMID 32645484]; MAPK3 (IntAct/BioGRID) [PMID 32707033]; MCUB (BioGRID) [PMID 32877691]; MCUR1 (BioGRID) [PMID 32877691]; MDH2 (BioGRID) [PMID 23473034, 29395067, 32877691].
GRSF1 interacts with MEPCE (BioGRID) [PMID 29845934]; METTL15 (BioGRID) [PMID 32877691]; METTL17 (BioGRID) [PMID 32877691]; MGME1 (BioGRID) [PMID 29395067]; MGST3 (IntAct) [PMID 29568061]; MIR1-2 (BioGRID) [PMID 28431233]; MIR106B (BioGRID) [PMID 28431233]; MIR18B (BioGRID) [PMID 28431233]; MIR200B (BioGRID) [PMID 28431233]; MIR200C (BioGRID) [PMID 28431233]; MIR205 (BioGRID) [PMID 28431233]; MIR25 (BioGRID) [PMID 28431233]; MIR31 (BioGRID) [PMID 28431233]; MIR451A (BioGRID) [PMID 28431233]; MIR9-1 (BioGRID) [PMID 28431233]; MIR9-2 (BioGRID) [PMID 28431233]; MIR92A1 (BioGRID) [PMID 28431233]; MIR98 (BioGRID) [PMID 28431233]; MIRLET7A1 (BioGRID) [PMID 28431233]; MIRLET7A2 (BioGRID) [PMID 28431233]; MIRLET7A3 (BioGRID) [PMID 28431233]; MIRLET7B (BioGRID) [PMID 28431233]; MIRLET7C (BioGRID) [PMID 28431233]; MIRLET7D (BioGRID) [PMID 28431233]; MIRLET7E (BioGRID) [PMID 28431233].
GRSF1 interacts with MIRLET7F2 (BioGRID) [PMID 28431233]; MIRLET7G (BioGRID) [PMID 28431233]; MIRLET7I (BioGRID) [PMID 28431233]; MMAB (BioGRID) [PMID 29395067, 32877691]; MOV10 (BioGRID) [PMID 29395067, 32877691]; MRM1 (BioGRID) [PMID 29568061]; MRM3 (BioGRID) [PMID 23473034, 29395067, 32877691]; MRPL10 (BioGRID) [PMID 29395067]; MRPL11 (BioGRID) [PMID 23473034, 32877691]; MRPL12 (BioGRID) [PMID 29395067, 32877691]; MRPL13 (BioGRID) [PMID 32877691]; MRPL14 (BioGRID) [PMID 29395067]; MRPL15 (BioGRID) [PMID 32877691]; MRPL17 (BioGRID) [PMID 32877691]; MRPL18 (BioGRID) [PMID 32877691]; MRPL19 (BioGRID) [PMID 32877691]; MRPL2 (BioGRID) [PMID 23473034]; MRPL20 (BioGRID) [PMID 32877691]; MRPL21 (BioGRID) [PMID 23473034, 29395067, 32877691]; MRPL22 (BioGRID) [PMID 32877691]; MRPL23 (BioGRID) [PMID 32877691]; MRPL24 (BioGRID) [PMID 23473034, 29395067, 32877691]; MRPL28 (BioGRID) [PMID 23473034, 32877691]; MRPL3 (BioGRID) [PMID 32877691]; MRPL37 (BioGRID) [PMID 29395067, 32877691].
GRSF1 interacts with MRPL38 (BioGRID) [PMID 32877691]; MRPL39 (BioGRID) [PMID 32877691]; MRPL4 (BioGRID) [PMID 23473034, 32877691]; MRPL40 (BioGRID) [PMID 32877691]; MRPL41 (BioGRID) [PMID 32877691]; MRPL42 (BioGRID) [PMID 29395067, 32877691]; MRPL43 (BioGRID) [PMID 29395067, 32877691]; MRPL44 (BioGRID) [PMID 29395067, 32877691]; MRPL45 (BioGRID) [PMID 29395067, 32877691]; MRPL46 (BioGRID) [PMID 29395067, 32877691]; MRPL47 (BioGRID) [PMID 23473034, 29395067, 32877691]; MRPL48 (BioGRID) [PMID 23473034, 29395067, 32877691]; MRPL49 (BioGRID) [PMID 32877691]; MRPL50 (BioGRID) [PMID 32877691]; MRPL52 (BioGRID) [PMID 32877691]; MRPL53 (BioGRID) [PMID 29395067]; MRPL58 (IntAct/BioGRID) [PMID 20186120, 32877691]; MRPS10 (BioGRID) [PMID 29395067, 32877691]; MRPS11 (BioGRID) [PMID 32877691]; MRPS12 (BioGRID) [PMID 32877691]; MRPS14 (BioGRID) [PMID 29395067, 32877691]; MRPS15 (BioGRID) [PMID 23473034]; MRPS16 (BioGRID) [PMID 29395067, 32877691]; MRPS17 (BioGRID) [PMID 29395067, 32877691]; MRPS18B (BioGRID) [PMID 29395067, 32877691].
GRSF1 interacts with MRPS18C (BioGRID) [PMID 29395067, 32877691]; MRPS2 (BioGRID) [PMID 23473034, 29395067, 32877691]; MRPS21 (BioGRID) [PMID 32877691]; MRPS22 (BioGRID) [PMID 23473034, 29395067, 32877691]; MRPS23 (BioGRID) [PMID 29395067, 32877691]; MRPS24 (BioGRID) [PMID 29395067, 32877691]; MRPS25 (BioGRID) [PMID 23473034, 29395067, 32877691]; MRPS26 (BioGRID) [PMID 23473034, 29395067, 32877691]; MRPS27 (BioGRID) [PMID 23473034, 29395067, 32877691]; MRPS28 (BioGRID) [PMID 23473034, 29395067, 32877691]; MRPS30 (BioGRID) [PMID 32877691]; MRPS31 (BioGRID) [PMID 23473034, 29395067, 32877691]; MRPS33 (BioGRID) [PMID 32877691]; MRPS34 (BioGRID) [PMID 23473034, 29395067, 32877691]; MRPS35 (BioGRID) [PMID 29395067, 32877691]; MRPS5 (BioGRID) [PMID 29395067, 32877691]; MRPS6 (BioGRID) [PMID 29395067, 32877691]; MRPS7 (BioGRID) [PMID 23473034, 29395067, 32877691]; MRPS9 (BioGRID) [PMID 29395067, 32877691]; MRRF (BioGRID) [PMID 32877691]; MRTO4 (BioGRID) [PMID 32877691]; MSI2 (BioGRID) [PMID 32877691]; MTERF3 (BioGRID) [PMID 32877691]; MTFMT (BioGRID) [PMID 32877691]; MTG1 (BioGRID) [PMID 32877691].
GRSF1 interacts with MTG2 (BioGRID) [PMID 32877691]; MTHFD1L (BioGRID) [PMID 29395067]; MTIF2 (BioGRID) [PMID 29395067, 32877691, 35831314]; MTIF3 (BioGRID) [PMID 32877691]; MTNAP1 (BioGRID) [PMID 29395067, 32877691]; MTO1 (BioGRID) [PMID 32877691]; MTPAP (BioGRID) [PMID 23473034, 29395067, 32877691]; MTRES1 (BioGRID) [PMID 32877691]; MTRF1 (BioGRID) [PMID 32877691]; MTRF1L (BioGRID) [PMID 32877691]; MTRFR (BioGRID) [PMID 32877691]; MYBBP1A (BioGRID) [PMID 32877691]; MYC (BioGRID) [PMID 17967896, 29467282, 35013218]; MYCN (BioGRID) [PMID 17967896, 35013218]; NCL (BioGRID) [PMID 32877691]; NDUFA12 (BioGRID) [PMID 29395067, 32877691]; NDUFA2 (BioGRID) [PMID 29395067, 32877691]; NDUFA5 (BioGRID) [PMID 29395067, 32877691]; NDUFA6 (BioGRID) [PMID 29395067, 32877691]; NDUFA7 (BioGRID) [PMID 29395067, 32877691]; NDUFA9 (BioGRID) [PMID 29395067, 32877691]; NDUFAB1 (BioGRID) [PMID 29395067]; NDUFAF2 (BioGRID) [PMID 29395067, 32877691]; NDUFAF4 (BioGRID) [PMID 29395067, 32877691]; NDUFAF5 (BioGRID) [PMID 29395067].
GRSF1 interacts with NDUFS1 (BioGRID) [PMID 29395067, 32877691]; NDUFS2 (BioGRID) [PMID 29395067, 32877691]; NDUFS3 (BioGRID) [PMID 29395067, 32877691]; NDUFS4 (BioGRID) [PMID 29395067, 32877691]; NDUFS6 (BioGRID) [PMID 29395067, 32877691]; NDUFS7 (BioGRID) [PMID 29395067, 32877691]; NDUFS8 (BioGRID) [PMID 29395067, 32877691]; NDUFV1 (BioGRID) [PMID 29395067, 32877691]; NDUFV2 (BioGRID) [PMID 29395067, 32877691]; NDUFV3 (BioGRID) [PMID 29395067, 32877691]; NEUROD2 (BioGRID) [PMID 32645484]; NF2 (BioGRID) [PMID 26549023]; NFS1 (BioGRID) [PMID 29395067]; NGRN (BioGRID) [PMID 32877691]; NIFK (BioGRID) [PMID 32877691]; NIP7 (BioGRID) [PMID 32877691]; NIPSNAP1 (BioGRID) [PMID 29395067]; NKRF (BioGRID) [PMID 32877691]; NME4 (BioGRID) [PMID 23473034, 29395067, 32877691]; NOP2 (BioGRID) [PMID 32877691]; NOP53 (BioGRID) [PMID 32645484]; NOP56 (BioGRID) [PMID 29395067, 32877691]; NOP58 (BioGRID) [PMID 32877691]; NR2C2 (BioGRID) [PMID 30463901]; NUDCD2 (BioGRID) [PMID 32665550].
GRSF1 interacts with NUDT19 (BioGRID) [PMID 29395067]; NUP153 (BioGRID) [PMID 32645484]; NUP93 (BioGRID) [PMID 32645484]; NXF1 (BioGRID) [PMID 22658674]; OAT (BioGRID) [PMID 29395067]; OBSL1 (BioGRID) [PMID 31343991]; OGDH (BioGRID) [PMID 29395067, 32877691]; OGT (BioGRID) [PMID 32994395]; PDCD11 (BioGRID) [PMID 29395067, 32877691]; PDHA1 (BioGRID) [PMID 34079125]; PDK1 (IntAct/BioGRID) [PMID 29395067, 29568061, 32877691]; PDK3 (BioGRID) [PMID 29395067]; PHB1 (BioGRID) [PMID 29395067]; PIN1 (BioGRID) [PMID 32645484]; PMPCA (BioGRID) [PMID 32877691]; PMPCB (BioGRID) [PMID 32877691]; PNPT1 (BioGRID) [PMID 23473034, 29395067, 32877691]; POLDIP2 (BioGRID) [PMID 29395067, 32877691]; POLRMT (BioGRID) [PMID 29395067, 32877691]; PPA2 (BioGRID) [PMID 29395067]; PPAN (BioGRID) [PMID 32877691]; PPIA (BioGRID) [PMID 32645484]; PPIF (BioGRID) [PMID 29395067]; PRKN (BioGRID) [PMID 32929329, 33305682, 35509820]; PRNP (BioGRID) [PMID 32645484].
GRSF1 interacts with PRORP (BioGRID) [PMID 29395067, 32877691]; PRP4K (BioGRID) [PMID 29395067, 32877691]; PRRC2A (BioGRID) [PMID 29395067, 35831314]; PSMD10 (IntAct/BioGRID) [PMID 24338975]; PTCD3 (BioGRID) [PMID 23473034, 29395067, 32877691]; PTP4A1 (BioGRID) [PMID 27432908]; PTPN11 (IntAct) [PMID 35384245]; PTPN2 (BioGRID) [PMID 27432908]; PUM1 (BioGRID) [PMID 29395067]; PURB (BioGRID) [PMID 32877691]; PWP2 (BioGRID) [PMID 32877691]; PYCR1 (BioGRID) [PMID 29395067, 32877691]; PYCR2 (BioGRID) [PMID 29395067, 32877691]; QRSL1 (BioGRID) [PMID 29395067]; RAB3A (BioGRID) [PMID 32645484]; RAF1 (BioGRID) [PMID 36244648]; RAN (BioGRID) [PMID 35271311]; RBM28 (BioGRID) [PMID 29395067, 32877691]; RBM34 (BioGRID) [PMID 29395067, 32877691]; RBM39 (BioGRID) [PMID 32877691]; RBM4 (BioGRID) [PMID 32877691]; RBMS1 (BioGRID) [PMID 32877691]; RBMX (BioGRID) [PMID 32877691]; RC3H1 (BioGRID) [PMID 30209976]; RC3H2 (BioGRID) [PMID 30209976].
GRSF1 interacts with REXO4 (BioGRID) [PMID 33961781]; RHOA (BioGRID) [PMID 31871319]; RHOBTB1 (BioGRID) [PMID 31871319]; RHOG (BioGRID) [PMID 31871319]; RING1 (BioGRID) [PMID 32645484]; RIOK1 (BioGRID) [PMID 21081503]; RNF113A (BioGRID) [PMID 35819319]; RNF123 (BioGRID) [PMID 35831314]; RPF2 (BioGRID) [PMID 29395067, 32877691]; RPL10A (BioGRID) [PMID 32877691]; RPL12 (BioGRID) [PMID 32877691]; RPL13A (BioGRID) [PMID 32877691]; RPL14 (BioGRID) [PMID 23473034, 32877691]; RPL18 (BioGRID) [PMID 32877691]; RPL18A (BioGRID) [PMID 32877691]; RPL23A (BioGRID) [PMID 32877691]; RPL28 (BioGRID) [PMID 23473034]; RPL3 (BioGRID) [PMID 32877691]; RPL30 (BioGRID) [PMID 32877691]; RPL32 (BioGRID) [PMID 32877691]; RPL36 (BioGRID) [PMID 32877691, 33961781]; RPL4 (BioGRID) [PMID 32877691]; RPL7 (BioGRID) [PMID 32877691]; RPLP0 (BioGRID) [PMID 32877691]; RPS3 (BioGRID) [PMID 33961781].
GRSF1 interacts with RPS6KA2 (IntAct/BioGRID) [PMID 25852190, 31678930, 32707033]; RPS6KA3 (IntAct/BioGRID) [PMID 31678930, 32707033, 35271311]; RPS6KA6 (BioGRID) [PMID 31678930]; RPS8 (BioGRID) [PMID 32877691]; RPUSD3 (BioGRID) [PMID 32877691]; RPUSD4 (BioGRID) [PMID 32877691]; RRBP1 (BioGRID) [PMID 32877691]; RRP1 (BioGRID) [PMID 32877691]; RRP12 (BioGRID) [PMID 32877691]; RRP15 (BioGRID) [PMID 32877691]; RRP1B (BioGRID) [PMID 32877691]; RRP8 (BioGRID) [PMID 32877691]; RRP9 (BioGRID) [PMID 32877691]; RRS1 (BioGRID) [PMID 32877691, 33961781]; RSL1D1 (BioGRID) [PMID 29395067, 32877691]; RTN4IP1 (BioGRID) [PMID 29395067, 32877691]; SDHA (BioGRID) [PMID 29395067]; SHMT2 (BioGRID) [PMID 29395067, 32877691]; SLC25A21-AS1 (BioGRID) [PMID 36717926]; SLC30A9 (BioGRID) [PMID 29395067]; SLIRP (BioGRID) [PMID 29395067, 32877691]; SNRNP70 (BioGRID) [PMID 29802200]; SOX2 (BioGRID) [PMID 34732716]; SPATS2L (BioGRID) [PMID 32877691]; SRP72 (BioGRID) [PMID 32877691].
GRSF1 interacts with SRPK2 (BioGRID) [PMID 32877691]; SRRM1 (BioGRID) [PMID 29395067, 32877691]; SRSF3 (BioGRID) [PMID 32877691]; SRSF4 (BioGRID) [PMID 32877691]; SRSF9 (BioGRID) [PMID 32877691]; SSB (BioGRID) [PMID 32877691]; SSBP1 (BioGRID) [PMID 29395067, 32877691]; SSRP1 (BioGRID) [PMID 32877691]; STAU1 (BioGRID) [PMID 29395067, 30948266, 32877691]; STAU2 (BioGRID) [PMID 29395067, 32877691]; SUCLA2 (BioGRID) [PMID 29395067, 32877691]; SUPV3L1 (BioGRID) [PMID 29395067, 32877691]; SURF1 (BioGRID) [PMID 32877691]; SURF6 (BioGRID) [PMID 32877691, 33961781]; SYK (IntAct/BioGRID) [PMID 32707033]; SYNCRIP (BioGRID) [PMID 29395067, 32877691]; TACO1 (BioGRID) [PMID 29395067, 32877691]; TARDBP (BioGRID) [PMID 20020773]; TBL3 (BioGRID) [PMID 32877691]; TBRG4 (BioGRID) [PMID 32877691]; TDRD3 (BioGRID) [PMID 29395067, 32877691]; TEFM (BioGRID) [PMID 32877691]; TFAM (BioGRID) [PMID 23473034, 32877691]; THEM4 (BioGRID) [PMID 29395067, 32877691]; THUMPD1 (BioGRID) [PMID 32877691].
GRSF1 interacts with THUMPD3 (BioGRID) [PMID 29395067, 32877691]; TIMM44 (BioGRID) [PMID 29395067, 32877691]; TOLLIP (BioGRID) [PMID 33545068]; TOP1 (BioGRID) [PMID 32877691]; TOP3B (BioGRID) [PMID 29395067, 32877691]; TRA2B (BioGRID) [PMID 29395067, 32877691]; TRAP1 (BioGRID) [PMID 34079125]; TRIM25 (BioGRID) [PMID 29117863]; TRIM67 (BioGRID) [PMID 36215168]; TRMT10C (BioGRID) [PMID 23473034, 29395067, 32877691]; TRMT6 (BioGRID) [PMID 32877691]; TRMT61B (IntAct/BioGRID) [PMID 29395067, 29568061]; TRUB2 (BioGRID) [PMID 32877691]; TSFM (BioGRID) [PMID 32877691]; TUFM (BioGRID) [PMID 32877691]; U2AF2 (BioGRID) [PMID 32877691]; UBE3C (BioGRID) [PMID 32645484]; UFL1 (BioGRID) [PMID 32807901]; UPF1 (BioGRID) [PMID 29395067, 32877691]; UQCC1 (BioGRID) [PMID 29395067]; USP48 (BioGRID) [PMID 35831314]; UTP15 (BioGRID) [PMID 29395067, 32877691]; UTP18 (BioGRID) [PMID 29395067, 32877691]; UTP4 (BioGRID) [PMID 32877691]; VARS2 (BioGRID) [PMID 29395067].
GRSF1 interacts with VPS11 (BioGRID) [PMID 32645484]; VWA8 (BioGRID) [PMID 29395067, 32877691]; WARS2 (BioGRID) [PMID 32877691]; WDR3 (BioGRID) [PMID 32877691]; WDR43 (BioGRID) [PMID 29395067, 32877691]; WDR75 (BioGRID) [PMID 29395067, 32877691]; YARS2 (BioGRID) [PMID 29395067]; YBX1 (BioGRID) [PMID 32877691]; YBX3 (BioGRID) [PMID 32877691]; YTHDC2 (BioGRID) [PMID 32877691]; YTHDF1 (BioGRID) [PMID 29395067]; YTHDF3 (BioGRID) [PMID 29395067]; ZC3HAV1 (BioGRID) [PMID 29395067]; ZCCHC3 (BioGRID) [PMID 29395067, 32877691]; ZNF3 (BioGRID) [PMID 32645484]; ZRANB1 (BioGRID) [PMID 35944360].
GRSF1 is in a complex with DDX28 (CORUM) [PMID 25683715]; DHX30 (CORUM) [PMID 25683715]; FASTKD2 (CORUM) [PMID 25683715]; FASTKD5 (CORUM) [PMID 25683715].